Organism: Bos taurus
Source: Gene Ontology annotations
Aspect: biological process
Evidence codes: IEA electronic annotation

Genes annotated directly (1):
- PDE9A (phosphodiesterase 9A): involved in, IEA

Further genes annotated to more specific terms (14):
- A0AAA9TPG3
- GUCY1A1 (guanylate cyclase 1 soluble subunit alpha 1)
- GUCY1A2 (guanylate cyclase 1 soluble subunit alpha 2)
- GUCY1B1 (guanylate cyclase 1 soluble subunit beta 1)
- GUCY2C (guanylate cyclase 2C)
- GUCY2D (guanylate cyclase 2D, retinal)
- GUCY2F (guanylate cyclase 2F, retinal)
- NPPA (natriuretic peptide A)
- NPPB (natriuretic peptide B)
- NPPC (natriuretic peptide C)
- NPR1 (natriuretic peptide receptor 1)
- NPR2 (natriuretic peptide receptor 2)
- PDE2A (phosphodiesterase 2A)
- PDE5A (phosphodiesterase 5A)

GO term: cGMP metabolic process
The chemical reactions and pathways involving cyclic GMP, guanosine 3',5'-phosphate.
Identifier: GO:0046068
Synonyms: cGMP metabolism
Parent terms: is a purine ribonucleotide metabolic process; is a cyclic purine nucleotide metabolic process
Child terms with annotated genes: cGMP biosynthetic process (12); cGMP catabolic process (3)
